Gene list: superficial stratum of r9BL
Species: Mus musculus (genes given as human orthologs)
Database: Harmonizome dataset Allen Brain Atlas Adult Mouse Brain Tissue Gene Expression Profiles
Set type: tissue
Association: gene-tissue associations by differential expression of gene across tissues
Measurement: gene expression by in situ hybridization

High expression (1642):
MAP1A, ACRBP, GAS1, AGAP1, VSNL1, HERC6, PDRG1, RNF34, ATXN1, SETBP1, AKAP10, GPR108, USP15, DNMT3A, NYAP1, TDP2, PSMD11, LRRIQ3, NFX1, RIC8A, NIT1, SLC38A12, PFDN2, SPRYD3, GRIPAP1,
SAR1B, AGPS, MIA2, MOAP1, C3, UTF1, SNAP91, KCNA1, MAPRE3, PAQR4, SLC2A6, MRPS18A, ABCA7, XIAP, KRT73, TRIM35, SLC6A14, HECTD2, DPYSL2, MAP7D1, PKD1L3, PIGX, USP14, TTC1, KLRG2,
CSPG4, CDYL2, MRPS18B, MYLK4, DOCK8, HAPLN1, SCNM1, SLC16A6, ATP6V0B, DNAI7, RP1, TMEM140, KCNA7, PAK2, HPS3, AANAT, CNTNAP4, PIGA, SEMA4A, DNAAF5, CXCL16, SEPTIN14, GPR18, ARF4, TNFRSF21,
GLYR1, SIT1, LAMA1, GFI1B, ANKRD33, PRKAB1, SCG3, OAZ1, OSTF1, TBC1D9B, ZSWIM9, ZNF2, HECTD1, SCOC, REEP6, TAS2R1, AEN, SCFD1, KHK, TRMT10A, GPN3, SOCS5, CR1L, SLC25A12, GPAT4,
C21orf91, EVA1A, REN, SPACA4, GABARAP, MEN1, ENOX2, THOP1, FES, SH3BP5L, MOS, MS4A6A, OOSP2, BCL2L12, AARS1, BBS7, LARP6, ZIK1, ABCF2, TAP1, CDS2, UBE2Q2, DKK4, QRICH2, MYH13,
ANO9, METTL14, DHDDS, THADA, GDI2, SNAPIN, SMIM20, FEZ2, CDCP2, AIRE, HOXC4, ASAP2, CFAP298, PPIA, WNT10B, VWF, PCDHA12, ZZZ3, CDC50A, TSC22D1, GPR157, TARS1, ZNF707, SCN9A, STAMBPL1,
PFKM, CDC42BPB, WDR31, PPP1CB, STPG3, ERBB2, CCDC22, LETM1, CCNA1, ECSCR, RDH16, PRKAR1A, HSD17B7, IL31RA, DTX3L, TRIM37, ITGB1BP2, COXFA4, MGST3, RNF168, TMCO5A, HARS1, PDZK1IP1, ZNF511, CHST4,
ZNF24, TFE3, GDAP2, RAD54B, ADRM1, MCM5, PPP2CB, SLC10A5, CMAS, ELOF1, CREB3L3, SLC25A22, PELO, GP9, NAA15, TAS2R16, ERBIN, DTX3, APBB1, AP2S1, ACR, TMPRSS5, PRSS41, C2CD4A, DDIT4,
ACAD9, DDX10, MAPT, MARF1, BCL7B, ITGAX, POLE3, IRF9, TBC1D23, SHQ1, EIF4B, SLC9A8, FZD1, PSMB9, VEPH1, IL21R, SIAH3, GFAP, DOK4, MAP6, SHH, MGAT5, CPTP, SF3B4, LAMP1,
MRPL45, PINX1, TMEM258, EPS8L3, ZNF446, LSP1, SRMS, SART3, CLN8, TEX46, DPT, ODF2L, SASS6, C5orf47, PSMD13, NRF1, ZNF559-ZNF177, LMO2, BCL9L, RAB32, ZNF275, E4F1, NEU2, C16orf86, FASN,
C16orf54, IDNK, TMEM231, MYORG, TRAPPC4, ARL5B, KRT28, DNAJC6, PGAP4, TLK2, FBXO46, AMFR, KCNA10, CPNE8, ZMPSTE24, DHRS1, GIT1, C5orf63, ACTG2, ZMAT1, DHRS7, NDUFV3, TXLNG, CCDC185, CDC20,
STK11, SLC12A3, OPA1, SLC22A15, TBC1D31, PAPLN, KLHDC2, MPDU1, ITPR2, HDLBP, TLR2, CALML5, SLC35F6, VTA1, FAM163A, PNCK, STMN3, LRRN4, AGFG2, MOB3C, ASPDH, TIGD4, PRLHR, SLC11A2, BECN1,
ZBTB21, EHMT2, TCIM, TSC22D4, EXOSC1, COX10, SI, ETHE1, RWDD4, ARHGAP15, RCC1L, MTIF3, NPLOC4, TMCC2, IKBKB, DYNLT1, MMP19, REEP1, RERE, DEPTOR, GPHA2, G0S2, ULK1, TRIM68, KCTD19,
SLC7A6, TNNI3, FAM120B, UBXN11, PARP16, RND2, DTNBP1, LIPE, CTR9, S100A8, CCT3, MAP4K4, AXIN1, ZFP69, DUS1L, ETNK1, GMFB, S100A5, PTGES, FARS2, OAS3, ZBP1, CYP2R1, SGCG, RPAP1,
SEC31A, FARSA, IMMP2L, SURF1, MRAP2, SNRPB2, RPL13A, CAVIN2, NRG4, ADAMTS3, LYNX1, TEK, CCNE2, ZNF260, GBF1, RGS19, TMEM267, MLXIPL, TLR5, CFAP221, SNORC, URB2, LOC101928220, PGP, PRSS42P,
HMGA1, CYP1B1, TOP2A, KRT4, BCL2L11, PRNP, NIPSNAP2, UFSP2, OR13G1, EME1, FBRS, KIF26B, RGL2, KLC2, GLT1D1, AAAS, HOXD13, PTPN22, NOD2, YWHAH, TBC1D2, STAP1, SMYD4, TVP23A, PGAP3,
PAQR7, TIPRL, PI4KA, MRPL47, MMP15, VANGL2, UNC5B, TMC3, CADPS, TTC9, ST3GAL6, MMEL1, RGS6, GRM8, SGF29, SLC38A1, TIGAR, SLC35B4, COMMD8, SNX17, HEMK2, GBA1, SCAND1, GPX7, SNF8,
METTL24, ASPG, IQSEC1, PHF7, SECISBP2, CARMIL2, CPNE1, RARRES1, SLC2A8, SARS1, STN1, MCC, MYBL2, ADCY7, RUBCNL, NDUFV1, DDI2, TPGS1, ALG5, RIOK3, KDM5D, MS4A1, ARL6IP6, PPP2R3C, RAB11FIP5,
SLC9A6, GFI1, SIPA1L2, CARHSP1, THAP1, HADHA, SLC15A5, SLC4A9, GLOD4, CBX2, PRRG2, CANT1, LRG1, SPNS3, TRAF7, CEACAM20, RBM38, TBC1D21, NLRC3, PYGO2, TBX15, MFSD6, MTMR3, ODAD3, PPM1G,
LY75, VARS1, ALS2CL, PIK3R3, RPF1, BSCL2, STAB2, ARHGEF2, MRPS2, STXBP1, NOL7, SLK, DAP3, RNF213, GSDMD, YTHDF1, RPS6KA6, LOC100505478, CMTM3, ANGPT2, ABTB2, EPGN, TLR8, VCP, HAX1,
CBX8, PPARG, PRKCZ, RPP14, DNLZ, NFXL1, ZBTB18, FCAMR, SLC22A8, SIAH2, TXNRD3, KANSL2, CCDC32, KPNA7, ARHGAP22, TMEM117, KGD4, SNX8, OR52L1, COPG2, APLNR, BRAT1, ARHGEF1, VPS4A, CGA,
KEL, HEPACAM2, CDK12, HOXC10, ISG15, POLD1, UAP1, CHP1, CPLANE2, CHRNA10, CIDEB, NAIF1, CER1, BICDL1, WNT2B, XXYLT1, RPS8, ZFAND2A, PDK3, HNF4A, SMCR8, SHOC1, RBBP8, PSMA5, PPP2R1A,
PAQR3, UGP2, PIGK, GRIN3B, ZNF770, ATP5PF, OCIAD1, APP, CASKIN2, TMUB2, PSIP1, ZW10, SSTR3, NOP9, THEM5, FAM168B, AFF3, SLC39A6, TMEM273, ABCC6, ARHGDIG, S100A4, PPP1R14D, RPS6KL1, CYTH1,
DYNLT2B, ZP2, SMURF1, KLHL24, SBNO1, PDZD7, RAPGEF1, NCOA2, ZNF598, PFN3, DLX5, SNX20, TRIM16, EFCAB7, KNOP1, STK31, JUND, ADAMTS17, FAM90A1, SCN4A, PARP10, SCAMP2, ZFP30, CCT8L2, OR4M1,
SDR39U1, NUFIP1, CSK, SCAP, MAGEB16, CCDC81, SLU7, PHF12, ATP6AP2, TMCC3, C8orf74, JAM2, EHMT1, POC1B, VNN1, SUGP2, C12orf43, GALNT11, CLTB, ZNF839, NOL3, GJD2, ZFAND2B, GGT1, UPK2,
SLC44A3, MAEA, NRCAM, MED18, FDX1, FNDC11, ZYX, STAC2, SLC6A15, CENPC, NSG1, NFE2L2, RGSL1, COQ5, MRPL11, NFKBIE, TESK1, KCNC3, NR1H3, MYC, ERI2, ESPL1, CPN1, TPP1, MEFV,
UTP6, ATG14, MAT1A, GRAP2, DEGS2, PTK7, MRE11, COMMD9, MYO1G, CYP2E1, DNAAF9, RASGEF1B, LSM2, AMN, MMP23B, SLC5A1, RER1, ANXA5, FOXL1, CD22, CENPK, SYT4, B4GALT6, MRPS11, BRCA2,
TANGO6, HS6ST1, MRPL44, TAS1R3, JUN, NCAPD2, ADRA2C, MEAF6, MORN3, CCR6, WDR70, NUAK1, MYB, TRAP1, PPP1R14B, SH3BGRL, PLET1, PHKG1, SELENOO, HAO1, SMIM12, XPR1, SYT15, INTS9, TIMM13,
IL17RB, AASS, GRAMD2A, IL12RB1, DBP, DIABLO, LRRC71, ETV6, UTRN, ANXA4, AHNAK2, OR52J3, GBE1, VAMP5, KCNA3, CENPI, SNURF, RRP12, MPP1, ATXN7L3, PSMC1, PRSS56, EPB41L1, MARCHF1, SULT4A1,
TMED6, PTPRS, SOX6, GRPR, PURG, MRPL10, NDST4, TAT, ZNF771, TRIM2, MAGEA11, KLK6, PTBP3, TRIM28, SCN11A, TNFRSF11B, RARS1, JUP, LHX4, TCF20, KLC1, RNF146, DNAJB4, TIRAP, RPL6,
UBTD1, ZDHHC6, DHX37, C4orf51, ADGRG3, IL7, ARFGEF1, ST3GAL3, NUDCD2, ARF5, ZNF519, DCAF8, KLHL27, TMEM230, COPS9, CYP2U1, TMEM252, CBX3, BCL6B, DBT, KPNA2, CAPN1, FXYD3, ZBTB7A, SIN3A,
ZBTB40, CDYL, B4GALNT2, COL2A1, PNPT1, HORMAD1, CD302, MAPK3, PHOSPHO1, ZBTB24, ABT1, CTDNEP1, LEFTY1, KLF1, FREM2, NR1D1, CPVL, LUM, TAF1D, RBKS, ATP9A, GSC, NUDT21, E2F6, SLC20A1,
CAPRIN1, MYBPC2, B4GALT5, RHOF, ZNF362, MYBBP1A, SYCN, PSPN, FANCA, PLG, SRM, APOA4, EEA1, PAPOLA, APAF1, PI15, MFSD8, ZNF48, WDR5B, CLEC6A, PTPN18, ZDHHC4, CNTN2, C8orf33, TIMP1,
KMT2C, FANCE, SFN, CRAT, NACA, PIP4P1, EXO5, FDXACB1, PEX11B, CD99L2, MTPAP, ZMYM2, DCST1, PADI2, MORF4L1, ABCB4, PSKH1, GPR84, DGUOK, MANBAL, ZNF146, UBD, COX16, CYBC1, RASSF5,
CRYGB, FCHO2, ZCCHC2, EFHD2, NOL6, HJV, JAML, COL14A1, RELB, TTLL12, FOXS1, SGCA, APOBEC4, ARL14, BOLA3, AMPH, TMEM43, UFC1, PALS1, SLAMF7, SLC4A2, GADD45GIP1, LSM6, COPB2, CRYGS,
FAM169A, MGARP, DLX2, FSD1, SSTR5, CCDC83, NXPH1, LRP3, KDM2B, EMILIN2, TFB1M, ALG9, MRPL33, IDS, CFAP299, CCSER2, AFP, UNC119, E2F1, GHITM, PDE6C, CLCN3, TMEM80, RIN2, ASIC5,
ATP23, MYO1F, SEC16B, PLAAT3, AHSG, PMS1, CFAP52, HOXC11, OAS1, LILRB3, OXA1L, PTS, COL27A1, SIGLEC9, PHLDA1, MBP, ZC3H11D, MFAP5, PTRH1, RHOA, ZBTB6, E2F4, ENO1, SYK, IL17F,
GINS4, TRAM2, CCR4, TAF1B, TMEM171, MSANTD3, PRPS1L1, NTF4, BORCS8, CAPN3, UPF3A, TMEM37, SLC7A6OS, PLK4, MCPH1, RHOJ, KCNG1, SLC2A3, GPR183, NBEAL2, ADGRE1, PCM1, SLC12A8, CLDN22, AZIN1,
PIK3CG, GALNT4, HGS, SLC19A2, SLC16A14, CTBS, NMUR1, YRDC, KREMEN2, MIDEAS, TRMT6, ACBD3, LOC728763, MPHOSPH8, FRMD4B, AGTR1, HOXA9, HK1, SCRN3, HAT1, CENPF, PNPO, PSMD4, ANKAR, MROH6,
KCNJ8, TEX264, HDAC3, FKTN, LMNB1, PCSK4, PUM3, MRPS12, GLRX3, GPR179, TSSK2, TREML1, CKLF, STX6, SLC39A8, ATP6V1E1, PRAF2, RNPS1, SRGAP2, FRMD5, PDCD6IP, MPZ, REC8, DIPK1A, FAM162B,
MYPN, SLC18A1, RAB6B, ZNF208, CISD1, ACTRT3, TMEM9B, WFDC8, SEMA5B, RCAN1, SLC38A4, CREB3L1, LATS1, ADAM32, MSX2, HTRA3, STK35, PCYOX1, MDK, GXYLT2, CHPT1, PSTPIP1, TLR7, CDK16, ATP5F1A,
NUP98, MIMS1, CCDC68, SLC35A5, ATP4A, DRC3, RAB3IL1, PAX9, CHRM2, CNTNAP2, CXCL3, ZNF691, PIGP, UGT2B28, NXNL2, ARHGEF10L, ADAP1, FSAF1, SYT13, ZKSCAN1, GLUD1, EVPL, DPYSL4, GGT6, RPS18,
GIN1, HES7, PLEKHA1, SYNRG, MRPS35, DES, PLA2G5, HLCS, GPATCH2, KAT8, TRAPPC2L, SLC25A3, PLAAT1, KATNIP, STOX1, TSFM, C1QL4, SHLD1, BRS3, CRP, OSBPL5, BFSP1, PICALM, COL12A1, ZNF8,
MVB12A, MYO1C, METTL18, AKR1D1, SPMIP8, CBY2, ANKRD46, SLC46A1, TGFB3, PSMC6, SEZ6L2, BPIFA1, CREG2, OMG, GPR22, USP50, E2F7, CYB5R1, AIG1, NUAK2, APLF, LDLRAP1, ACCS, BTC, SPDL1,
COPS6, STRC, TMEM65, ABCD4, UROS, RTKN2, GOLGA7B, FKBP3, GARIN5B, MORC1, UGT8, SUN2, C3orf62, G2E3, PPP2R5B, MTF1, DHX9, GFY, JUNB, DNAI2, TFDP2, KRT222, F11, PRKCB, DET1,
FAM178B, CCS, NUB1, ANKRD13D, UPK3BL1, SDR16C5, CFTR, OR11A1, APOA5, CPA1, BMP6, RCBTB2, IWS1, ITPKC, NR4A2, CRH, PSMC2, EDN3, TFAP2A, THRSP, TYW2, OR4C3, LRRC66, CDC34, HTR7,
METTL21A, CCDC13, PCSK9, PANX3, AIF1L, PANX2, SFR1, PRR32, NDUFB10, TIMM23, CCDC28B, COMMD1, COTL1, ANGPTL6, TMEM97, USP5, CTNNAL1, CD14, COL5A2, ENSA, NDUFA2, TYMS, SPATA16, HOXD4, ATG7,
TRIM25, NR2E3, PSMD6, MMP3, FGFR4, PNKD, PEBP4, CCDC34, DENR, INIP, ATP6V1C1, ASB11, DCK, MIF, WWTR1, EPHX3, ARL4C, TERB2, CPLX4, FASTK, HYCC2, ASB9, KIF11, RAB7B, C1QTNF5,
PEX6, TNNT3, CRAMP1, MYO18A, TKFC, SLC25A11, MCU, MS4A13, VPS35L, TGM5, SNX11, ERAS, RSRC1, MOB1A, ITGAE, OR1D2, APOBR, DHCR7, CDH23, MBNL3, UBASH3B, IL15RA, WFDC2, THUMPD1, LOC100132146,
LRRC75B, FABP6, DCN, ADAMTS2, ST6GALNAC4, RPL15, PDILT, SPDYA, CAMK1D, OR11H6, PKP1, RFTN1, ELOC, CEP170B, NOTCH3, DRC2, COIL, GREB1, RASSF2, UGT3A1, TGIF2LX, FASTKD1, SLC24A1, ADAMTS5, ELMO1,
GNG7, TLCD4, RSPO2, SUSD3, FOXI1, AKAP11, WDR7, PDE4B, FSIP2, MBD2, ALKBH5, WNT1, SEPTIN6, EFNA5, CAST, TAS2R7, MMRN2, SCYL3, DLGAP5, SUMO1, HUS1, SPP2, IFT140, CDHR5, A4GNT,
CNIH3, PPM1J, PFKFB1, GK5, HSPA14, ERP44, SLC9A1, OR5I1, NPVF, TKTL1, EIF3K, CCL28, CADM3, TRIP4, KANK1, CIAPIN1, SPPL2C, C1QTNF12, ZFP1, ELOVL2, CAV1, IKZF1, TRIM72, TULP4, SSUH2,
PRRX2, TJP3, KLF7, GPR180, KIAA1614, FOXD2, TMC2, L2HGDH, ASPNAT, PPARGC1B, DPF2, CIMIP2B, C9orf72, DDIT4L, TMUB1, TSC22D2, FOXR1, GGN, NRIP3, DGKI, EIF3B, MEP1A, TNKS2, NOC2L, ZNF623,
ABHD11, GDF9, MAP7, ZAR1, HGSNAT, ATP10A, PPIH, EAF2, FAM171A2, PSMB5, DLC1, DFFA, HDDC3, RUFY2, KLK8, ACVR2B, SARNP, CLTA, LUC7L, CUEDC2, XTBD1, POLR2F, CFAP206, NUFIP2, PPM1L,
FBXO5, MIP, UBE2C, OR51T1, STMN4, ZNF319, CCNB2, TEX26, RSAD1, ERICH3, DBH, TCP11L1, RYK, H3C8, DDR1, SLC38A7, SUCLA2, AKR1C3, SV2B, TMEM14C, CAMKMT, MIS18BP1, NME2, PGD, TTC29,
SPIN4, POLM, NEFH, RUNDC1, TAB1, MAPK9, PKIG, TSTD1, CGNL1, PLEKHS1, DMXL2, OR2C1, SGO2, SIGMAR1, TUT1, HMX1, TAPBP, RAB39A, MAP3K20, HK3, GATA6, MYOT, FBXW2, GDNF, CABP7,
PSEN2, DRAXIN, PIK3C3, CDK5RAP1, WNT8B, TMIE, RNF181, TADA2A, GNAT3, DDX60, PSME3, RPS13, ITLN1, MRPL39, G6PD, CD209, ATOSB, SRP14, RAB3IP, SNPH, PILRB, MBOAT1, VILL, HCN1, RPS24,
CLDN7, MMD2, OARD1, LHFPL3, CYP24A1, PCNP, P2RY13, SLC16A4, MRPL51, SPAST, S100A16, EIF2S2, HINT3, TMED5, SAFB, KCTD9, JARID2, LIMS1, NPB, TAL2, AMPD1, ETV3, RIN3, MKRN1, SLC25A24,
MTHFD2, SDAD1, GJA3, BLOC1S4, PEX7, ARID3A, ETAA1, ST8SIA4, ARSK, SNUPN, RNASEH2C, LIPT2, FBXL6, NMB, TWNK, ARL14EP, EIF4ENIF1, VAPB, CBLIF, NFIL3, CIC, FAM131B, LANCL1, ISLR, LRRC8E,
ARMCX2, NAALAD2, PHF21A, SIN3B, PFN1, IL18RAP, SMPX, BEAN1, PILRA, DLX3, JAG2, ARHGEF37, MKNK2, NHP2, CCDC127, ANKRD49, IDH3G, SLC37A4, A1CF, ZNF358, ZBTB39, TRAK1, SELENBP1, IFT172, FSHB,
TTC38, EFR3B, BCS1L, SLC4A1, STBD1, ACSL6, ALMS1, PODNL1, POU2AF1, C1GALT1, RNF182, DIPK1B, OAZ2, ITGB4, MBD4, METAP1D, IL5RA, TRIOBP, STK10, SPATA20, EDF1, ELP1, SCRG1, C12orf60, TLN1,
HLA-A, MTM1, PCDHB2, CALU, SPCS2, CBFA2T3, IL2RG, ERF, PANK4, UBR4, KIFC1, PARP9, TCTA, RYR2, ARPC2, RWDD2A, INSL5, HOXC6, DNAJB7, MVB12B, PIGB, LOC101929327, WDR72, IL36R, FAM117B,
WDFY4, RIMS4, CEP250, MICAL3, TMEM125, EML3, RNF121, PTGIR, RO60, PAK4, FIBP, ADORA3, TAS1R1, HOXC13, SF3B2, TSTD2, SEMA3A, KCNA6, CFAP91, NRAP, LONP1, RPS4Y1, SLC7A1, CD4, MOG,
SZT2, MT-ND3, PXYLP1, IRF6, P2RY2, HGH1, ZCWPW2, HCRTR1, MAP2K2, SUDS3, VCPKMT, LYPLA1, ATG9A, GFOD2, CYP26B1, METTL6, RNF20, DHRS3, DMWD, CTIF, GTF2A2, DDX28, STIM1, TTC39A, HMX3,
TMEM160, FABP2, GMEB1, REG3G, C6orf136, MLC1, HSPB2, LMO1, OSM, DNAH8, SAMD3, DPM3, MTDH, SLC25A39, RBMX2, ITFG2, PAPPA, HIGD2A, SLCO3A1, ATF3, CORO1A, SLC17A2, SSH1, IL1B, ALDH1A2,
ESRRG, GPR20, GSN, GP6, PLSCR3, COX11, SACK1H, KCNIP1, HORMAD2, IL18BP, MTERF3, NRTN, SOWAHB, TUBB4A, DELE1, LMTK3, NDUFC1
